Organism: Homo sapiens
Source: Enrichr library lncHUB lncRNA Co-Expression
Set type: genes whose expression correlates most with the named gene across public RNA-seq samples
Resource: https://amp.pharm.mssm.edu/lnchub/

Genes (100):
A1CF AADAC ABCA6 ABCB11 ABCB4 ABCG8 ACSM5 ADH6 AGMO ALX1 ANGPTL3 ANKS1A AP1S2 APOA5 APOC4 ARHGEF11 ASB9 C11orf24 C6 C8A CEP295NL CNIH3 CPB2 CPN1 CPN2
CYP27A1 CYP2C8 CYP2C9 CYP4A22 CYP4F2 CYP8B1 CYTH3 EXTL1 F11 F12 F13B FAM78B FARP2 FMN1 FMO4 FOXD3 GJB1 GLMP GYS2 HAAO HAO1 HMCN1 HPX IL27 INHBC
ITIH4 KCTD20 KIRREL1 KLKB1 LBX2 LZTS1 MAP3K11 MAT1A MCAM MIA MIA-RAB4B MIP MITF MMP17 MTTP NR1I3 OTC PCK2 PIPOX PLG PLOD3 PMEL PNPLA3 PSEN2 RANBP10
RBP4 SARDH SDCBP SERPINA10 SERPINC1 SLC10A1 SLC13A5 SLC24A5 SLC25A13 SLC27A5 SLC2A2 SLC30A10 SLC35B4 SLC38A4 SLC43A3 SOX10 SOX5 ST3GAL6 TANGO6 TFR2 TRIB2 TTPA TYR XYLB ZC3H13

Gene set: FAM78B-AS1
